# protein autophosphorylation

Organism: Danio rerio
Source: Gene Ontology annotations
Aspect: biological process
Evidence codes: IDA direct assay; IMP mutant phenotype; ISS sequence or structural similarity

The phosphorylation by a protein of one or more of its own amino acid residues (cis-autophosphorylation), or residues on an identical protein (trans-autophosphorylation).

Genes annotated directly (7):
- melk (maternal embryonic leucine zipper kinase): involved in, ISS
- yes1 (YES proto-oncogene 1, Src family tyrosine kinase): acts upstream of or within, IDA PMID:15572145
- fyna (FYN proto-oncogene, Src family tyrosine kinase a): acts upstream of or within, IDA PMID:16112104
- camk2g1 (calcium/calmodulin dependent protein kinase II gamma 1): acts upstream of or within, IMP PMID:20630945
- dclk2a (doublecortin like kinase 2a): acts upstream of or within, IDA PMID:17498644; IDA PMID:24582561
- camk2a (calcium/calmodulin dependent protein kinase II alpha): acts upstream of or within, IMP PMID:20630945
- flt4 (fms related receptor tyrosine kinase 4): involved in, ISS

Identifier: GO:0046777
Synonyms: protein amino acid autophosphorylation
Parent terms: is a protein phosphorylation
